Gene list: DNA double-strand break end-joining complex
Species: Homo sapiens
Database: Harmonizome dataset CORUM Protein Complexes
Link: http://mips.helmholtz-muenchen.de/genre/proj/corum/complexdetails.html?id=1189
Set type: protein complex
Association: protein-protein complex associations from curated complexes
Measurement: association by literature curation

Genes (7):
LIG4, MRE11, NBN, RAD50, XRCC4, XRCC5, XRCC6
